# mRNA destabilization (GO:0061157)

Organism: Homo sapiens
Source: miEAA, GO Annotations indirect mature

microRNAs (589):
hsa-let-7a-5p, hsa-let-7b-5p, hsa-let-7c-5p, hsa-let-7d-3p, hsa-let-7d-5p, hsa-let-7e-5p, hsa-let-7f-5p, hsa-let-7g-5p, hsa-let-7i-5p, hsa-miR-1-3p, hsa-miR-106b-5p, hsa-miR-10b-5p, hsa-miR-1178-3p, hsa-miR-1183, hsa-miR-1199-5p, hsa-miR-1207-5p, hsa-miR-1225-3p, hsa-miR-1227-5p, hsa-miR-1229-3p, hsa-miR-122b-3p, hsa-miR-1233-3p, hsa-miR-1233-5p, hsa-miR-1234-3p, hsa-miR-1236-3p, hsa-miR-124-3p,
hsa-miR-124-5p, hsa-miR-1244, hsa-miR-1245a, hsa-miR-1245b-5p, hsa-miR-1251-5p, hsa-miR-1252-3p, hsa-miR-125a-3p, hsa-miR-125b-2-3p, hsa-miR-125b-5p, hsa-miR-126-3p, hsa-miR-1260a, hsa-miR-1260b, hsa-miR-1264, hsa-miR-1273h-5p, hsa-miR-1277-5p, hsa-miR-128-3p, hsa-miR-1281, hsa-miR-1285-3p, hsa-miR-1293, hsa-miR-1295b-3p, hsa-miR-1298-3p, hsa-miR-1298-5p, hsa-miR-1301-3p, hsa-miR-1307-3p, hsa-miR-130a-3p,
hsa-miR-130a-5p, hsa-miR-130b-3p, hsa-miR-132-3p, hsa-miR-1343-3p, hsa-miR-135a-5p, hsa-miR-137-3p, hsa-miR-138-5p, hsa-miR-139-5p, hsa-miR-140-5p, hsa-miR-141-3p, hsa-miR-142-3p, hsa-miR-144-5p, hsa-miR-145-5p, hsa-miR-1468-3p, hsa-miR-146a-5p, hsa-miR-148a-3p, hsa-miR-148a-5p, hsa-miR-148b-3p, hsa-miR-149-3p, hsa-miR-149-5p, hsa-miR-151a-3p, hsa-miR-152-3p, hsa-miR-153-3p, hsa-miR-1537-5p, hsa-miR-15a-5p,
hsa-miR-16-5p, hsa-miR-17-5p, hsa-miR-181a-5p, hsa-miR-183-5p, hsa-miR-185-5p, hsa-miR-186-5p, hsa-miR-188-3p, hsa-miR-18a-3p, hsa-miR-1909-3p, hsa-miR-190a-3p, hsa-miR-1913, hsa-miR-1915-3p, hsa-miR-192-3p, hsa-miR-193a-3p, hsa-miR-193b-3p, hsa-miR-194-5p, hsa-miR-196a-5p, hsa-miR-19a-3p, hsa-miR-19b-3p, hsa-miR-200a-3p, hsa-miR-200b-3p, hsa-miR-200c-3p, hsa-miR-202-3p, hsa-miR-202-5p, hsa-miR-203a-3p,
hsa-miR-208a-3p, hsa-miR-208b-3p, hsa-miR-20a-3p, hsa-miR-21-3p, hsa-miR-2114-3p, hsa-miR-212-3p, hsa-miR-217-5p, hsa-miR-218-5p, hsa-miR-219a-5p, hsa-miR-2277-3p, hsa-miR-2355-3p, hsa-miR-23a-3p, hsa-miR-23a-5p, hsa-miR-23b-3p, hsa-miR-23b-5p, hsa-miR-23c, hsa-miR-25-5p, hsa-miR-2681-5p, hsa-miR-26b-5p, hsa-miR-27a-3p, hsa-miR-27b-3p, hsa-miR-296-3p, hsa-miR-29a-5p, hsa-miR-300, hsa-miR-301a-3p,
hsa-miR-301b-3p, hsa-miR-3064-3p, hsa-miR-3065-5p, hsa-miR-30a-5p, hsa-miR-30b-3p, hsa-miR-30b-5p, hsa-miR-30c-1-3p, hsa-miR-30c-2-3p, hsa-miR-30c-5p, hsa-miR-30d-5p, hsa-miR-30e-5p, hsa-miR-3119, hsa-miR-3122, hsa-miR-3125, hsa-miR-3127-3p, hsa-miR-3142, hsa-miR-3148, hsa-miR-3149, hsa-miR-3150b-3p, hsa-miR-3152-3p, hsa-miR-3156-3p, hsa-miR-3156-5p, hsa-miR-3159, hsa-miR-3164, hsa-miR-3165,
hsa-miR-3167, hsa-miR-3168, hsa-miR-3176, hsa-miR-3180-5p, hsa-miR-3185, hsa-miR-3187-5p, hsa-miR-3189-3p, hsa-miR-3192-3p, hsa-miR-3194-5p, hsa-miR-32-3p, hsa-miR-32-5p, hsa-miR-3201, hsa-miR-324-3p, hsa-miR-324-5p, hsa-miR-329-3p, hsa-miR-330-3p, hsa-miR-331-3p, hsa-miR-331-5p, hsa-miR-335-3p, hsa-miR-335-5p, hsa-miR-337-3p, hsa-miR-337-5p, hsa-miR-339-3p, hsa-miR-33a-3p, hsa-miR-340-5p,
hsa-miR-345-3p, hsa-miR-34a-5p, hsa-miR-34c-3p, hsa-miR-3529-3p, hsa-miR-3606-5p, hsa-miR-3609, hsa-miR-3611, hsa-miR-3612, hsa-miR-3613-3p, hsa-miR-3618, hsa-miR-362-3p, hsa-miR-3620-3p, hsa-miR-363-5p, hsa-miR-3646, hsa-miR-3652, hsa-miR-3658, hsa-miR-365a-3p, hsa-miR-365b-3p, hsa-miR-3662, hsa-miR-3666, hsa-miR-3667-5p, hsa-miR-3677-5p, hsa-miR-3688-3p, hsa-miR-3688-5p, hsa-miR-3689a-3p,
hsa-miR-3689a-5p, hsa-miR-3689b-3p, hsa-miR-3689b-5p, hsa-miR-3689c, hsa-miR-3689e, hsa-miR-3689f, hsa-miR-369-3p, hsa-miR-3692-3p, hsa-miR-374a-5p, hsa-miR-374b-5p, hsa-miR-374c-5p, hsa-miR-375-3p, hsa-miR-376c-3p, hsa-miR-377-5p, hsa-miR-378g, hsa-miR-379-3p, hsa-miR-380-3p, hsa-miR-3912-5p, hsa-miR-3913-5p, hsa-miR-3916, hsa-miR-3919, hsa-miR-3920, hsa-miR-3922-3p, hsa-miR-3925-5p, hsa-miR-3927-3p,
hsa-miR-3934-5p, hsa-miR-3941, hsa-miR-3942-3p, hsa-miR-3973, hsa-miR-411-3p, hsa-miR-412-3p, hsa-miR-421, hsa-miR-423-3p, hsa-miR-4252, hsa-miR-4254, hsa-miR-4255, hsa-miR-4260, hsa-miR-4261, hsa-miR-4266, hsa-miR-4269, hsa-miR-4272, hsa-miR-4276, hsa-miR-4279, hsa-miR-4282, hsa-miR-4283, hsa-miR-4284, hsa-miR-429, hsa-miR-4292, hsa-miR-4295, hsa-miR-4302,
hsa-miR-4303, hsa-miR-4306, hsa-miR-4308, hsa-miR-4310, hsa-miR-4311, hsa-miR-4319, hsa-miR-4422, hsa-miR-4430, hsa-miR-4432, hsa-miR-4434, hsa-miR-4436b-3p, hsa-miR-4436b-5p, hsa-miR-4443, hsa-miR-4445-5p, hsa-miR-4446-3p, hsa-miR-4455, hsa-miR-4457, hsa-miR-4458, hsa-miR-4463, hsa-miR-448, hsa-miR-4480, hsa-miR-4483, hsa-miR-4485-5p, hsa-miR-4486, hsa-miR-4495,
hsa-miR-4496, hsa-miR-4499, hsa-miR-4500, hsa-miR-4505, hsa-miR-450a-1-3p, hsa-miR-4514, hsa-miR-4516, hsa-miR-451b, hsa-miR-4521, hsa-miR-4528, hsa-miR-4531, hsa-miR-454-3p, hsa-miR-454-5p, hsa-miR-455-3p, hsa-miR-4632-3p, hsa-miR-4632-5p, hsa-miR-4638-5p, hsa-miR-4641, hsa-miR-4643, hsa-miR-4644, hsa-miR-4646-3p, hsa-miR-4650-3p, hsa-miR-4662a-5p, hsa-miR-4663, hsa-miR-4675,
hsa-miR-4685-5p, hsa-miR-4692, hsa-miR-4694-3p, hsa-miR-4695-5p, hsa-miR-4696, hsa-miR-4698, hsa-miR-4699-3p, hsa-miR-4700-3p, hsa-miR-4704-3p, hsa-miR-4704-5p, hsa-miR-4708-3p, hsa-miR-4709-3p, hsa-miR-4709-5p, hsa-miR-4711-3p, hsa-miR-4715-3p, hsa-miR-4716-3p, hsa-miR-4716-5p, hsa-miR-4720-3p, hsa-miR-4723-5p, hsa-miR-4725-5p, hsa-miR-4727-5p, hsa-miR-4728-5p, hsa-miR-4736, hsa-miR-4738-5p, hsa-miR-4741,
hsa-miR-4742-5p, hsa-miR-4753-3p, hsa-miR-4753-5p, hsa-miR-4756-3p, hsa-miR-4761-5p, hsa-miR-4762-3p, hsa-miR-4763-3p, hsa-miR-4768-3p, hsa-miR-4768-5p, hsa-miR-4769-3p, hsa-miR-4772-3p, hsa-miR-4773, hsa-miR-4776-3p, hsa-miR-4779, hsa-miR-4782-3p, hsa-miR-4784, hsa-miR-4789-5p, hsa-miR-4791, hsa-miR-4795-5p, hsa-miR-4796-3p, hsa-miR-4804-3p, hsa-miR-486-3p, hsa-miR-493-3p, hsa-miR-495-5p, hsa-miR-499a-5p,
hsa-miR-5004-3p, hsa-miR-5007-3p, hsa-miR-5008-3p, hsa-miR-5010-3p, hsa-miR-5011-3p, hsa-miR-5011-5p, hsa-miR-505-3p, hsa-miR-506-3p, hsa-miR-508-3p, hsa-miR-5093, hsa-miR-511-3p, hsa-miR-513a-5p, hsa-miR-513b-5p, hsa-miR-513c-5p, hsa-miR-514b-5p, hsa-miR-515-5p, hsa-miR-517-5p, hsa-miR-5186, hsa-miR-5189-3p, hsa-miR-5189-5p, hsa-miR-519a-3p, hsa-miR-519b-3p, hsa-miR-519c-3p, hsa-miR-519d-5p, hsa-miR-519e-5p,
hsa-miR-520a-5p, hsa-miR-520g-3p, hsa-miR-520h, hsa-miR-525-5p, hsa-miR-539-5p, hsa-miR-541-5p, hsa-miR-545-3p, hsa-miR-548ac, hsa-miR-548ah-5p, hsa-miR-548aj-5p, hsa-miR-548av-5p, hsa-miR-548aw, hsa-miR-548bb-3p, hsa-miR-548c-3p, hsa-miR-548d-3p, hsa-miR-548e-5p, hsa-miR-548f-5p, hsa-miR-548g-5p, hsa-miR-548h-3p, hsa-miR-548k, hsa-miR-548n, hsa-miR-548q, hsa-miR-548x-5p, hsa-miR-548z, hsa-miR-551b-5p,
hsa-miR-552-3p, hsa-miR-5571-5p, hsa-miR-5582-3p, hsa-miR-5587-5p, hsa-miR-5591-3p, hsa-miR-561-3p, hsa-miR-568, hsa-miR-5692b, hsa-miR-5692c, hsa-miR-5695, hsa-miR-5697, hsa-miR-5698, hsa-miR-570-3p, hsa-miR-5703, hsa-miR-571, hsa-miR-574-5p, hsa-miR-576-3p, hsa-miR-5787, hsa-miR-584-3p, hsa-miR-584-5p, hsa-miR-587, hsa-miR-593-5p, hsa-miR-595, hsa-miR-603, hsa-miR-6077,
hsa-miR-6081, hsa-miR-6086, hsa-miR-609, hsa-miR-612, hsa-miR-6124, hsa-miR-6134, hsa-miR-615-3p, hsa-miR-617, hsa-miR-625-3p, hsa-miR-627-3p, hsa-miR-635, hsa-miR-640, hsa-miR-6499-3p, hsa-miR-650, hsa-miR-6501-5p, hsa-miR-6504-3p, hsa-miR-6505-3p, hsa-miR-6507-5p, hsa-miR-6509-3p, hsa-miR-6509-5p, hsa-miR-651-3p, hsa-miR-6511a-3p, hsa-miR-6511b-3p, hsa-miR-6513-3p, hsa-miR-6513-5p,
hsa-miR-6515-3p, hsa-miR-6516-5p, hsa-miR-655-3p, hsa-miR-656-5p, hsa-miR-657, hsa-miR-658, hsa-miR-660-3p, hsa-miR-660-5p, hsa-miR-6715b-5p, hsa-miR-6721-5p, hsa-miR-6722-3p, hsa-miR-6731-5p, hsa-miR-6734-3p, hsa-miR-6735-5p, hsa-miR-6737-3p, hsa-miR-6741-3p, hsa-miR-6742-3p, hsa-miR-6745, hsa-miR-6747-5p, hsa-miR-6748-5p, hsa-miR-6751-3p, hsa-miR-6751-5p, hsa-miR-6752-3p, hsa-miR-6752-5p, hsa-miR-6754-3p,
hsa-miR-6756-3p, hsa-miR-6756-5p, hsa-miR-6757-3p, hsa-miR-6764-5p, hsa-miR-6766-3p, hsa-miR-6766-5p, hsa-miR-6768-3p, hsa-miR-6769a-5p, hsa-miR-6769b-5p, hsa-miR-6774-5p, hsa-miR-6777-3p, hsa-miR-6778-3p, hsa-miR-6779-5p, hsa-miR-6780a-3p, hsa-miR-6780a-5p, hsa-miR-6783-3p, hsa-miR-6784-3p, hsa-miR-6785-5p, hsa-miR-6788-5p, hsa-miR-6790-3p, hsa-miR-6791-3p, hsa-miR-6791-5p, hsa-miR-6794-5p, hsa-miR-6798-5p, hsa-miR-6799-5p,
hsa-miR-6801-3p, hsa-miR-6802-3p, hsa-miR-6803-5p, hsa-miR-6807-3p, hsa-miR-6807-5p, hsa-miR-6809-3p, hsa-miR-6809-5p, hsa-miR-6810-3p, hsa-miR-6817-5p, hsa-miR-6819-3p, hsa-miR-6820-3p, hsa-miR-6821-3p, hsa-miR-6823-3p, hsa-miR-6825-5p, hsa-miR-6826-3p, hsa-miR-6828-3p, hsa-miR-6829-3p, hsa-miR-6831-5p, hsa-miR-6833-3p, hsa-miR-6835-3p, hsa-miR-6835-5p, hsa-miR-6837-3p, hsa-miR-6837-5p, hsa-miR-6842-3p, hsa-miR-6842-5p,
hsa-miR-6843-3p, hsa-miR-6847-3p, hsa-miR-6848-3p, hsa-miR-6849-3p, hsa-miR-6852-5p, hsa-miR-6858-3p, hsa-miR-6859-5p, hsa-miR-6860, hsa-miR-6862-3p, hsa-miR-6865-3p, hsa-miR-6867-5p, hsa-miR-6870-5p, hsa-miR-6877-3p, hsa-miR-6878-5p, hsa-miR-6879-3p, hsa-miR-6879-5p, hsa-miR-6880-5p, hsa-miR-6883-5p, hsa-miR-6889-3p, hsa-miR-6890-3p, hsa-miR-7-5p, hsa-miR-7106-5p, hsa-miR-7107-5p, hsa-miR-7109-5p, hsa-miR-7110-5p,
hsa-miR-7111-5p, hsa-miR-7112-5p, hsa-miR-7113-3p, hsa-miR-7151-5p, hsa-miR-7157-3p, hsa-miR-7157-5p, hsa-miR-7159-5p, hsa-miR-7161-3p, hsa-miR-7162-3p, hsa-miR-744-5p, hsa-miR-760, hsa-miR-764, hsa-miR-765, hsa-miR-767-3p, hsa-miR-7702, hsa-miR-7843-5p, hsa-miR-7853-5p, hsa-miR-7854-3p, hsa-miR-7977, hsa-miR-8054, hsa-miR-8060, hsa-miR-8079, hsa-miR-8084, hsa-miR-8085, hsa-miR-8087,
hsa-miR-8485, hsa-miR-875-3p, hsa-miR-876-5p, hsa-miR-877-5p, hsa-miR-887-5p, hsa-miR-921, hsa-miR-92a-3p, hsa-miR-92b-3p, hsa-miR-939-3p, hsa-miR-944, hsa-miR-98-5p, hsa-miR-99a-3p, hsa-miR-99a-5p, hsa-miR-99b-3p
